Disease: motor neuron disease
Species: Danio rerio
Database: Alliance of Genome Resources disease annotations
Description: A neurodegenerative disease that is located in the motor neurons.
Identifier: DOID:231
Synonyms: familial motor neuron disease; Lower Motor Neuron Disease; motor neuron diseases; Motor System Disease; Motor System Diseases; secondary motor neuron disease
Parent terms: is a neurodegenerative disease; is a neuromuscular disease
Child terms with annotated genes: infection-induced acute-onset axonal neuropathy (1); multisystem proteinopathy (1); spinal muscular atrophy (69); progressive bulbar palsy (4); MOTOR NEURON ATROPHY (201)
Evidence codes: IEA electronic annotation; TAS traceable author statement

Associated genes (32):
- als2a (alsin Rho guanine nucleotide exchange factor ALS2 a): implicated via orthology, IEA based on ALS2 (Hsa)
- als2b (alsin Rho guanine nucleotide exchange factor ALS2 b): implicated via orthology, IEA based on ALS2 (Hsa)
- bscl2 (BSCL2 lipid droplet biogenesis associated, seipin): implicated via orthology, IEA based on BSCL2 (Hsa)
- bscl2l (BSCL2 lipid droplet biogenesis associated, seipin, like): implicated via orthology, IEA based on BSCL2 (Hsa)
- chchd10 (coiled-coil-helix-coiled-coil-helix domain containing 10): implicated, TAS PMID:29315381
- dctn1a (dynactin subunit 1a): implicated via orthology, IEA based on DCTN1-p150 (Dme)
- dctn1b (dynactin subunit 1b): implicated via orthology, IEA based on DCTN1-p150 (Dme)
- gstt1a (glutathione S-transferase theta 1a): implicated via orthology, IEA based on GSTT1 (Hsa)
- gstt1b (glutathione S-transferase theta 1b): implicated via orthology, IEA based on GSTT1 (Hsa)
- htra2-10 (HtrA serine peptidase 2-10): implicated via orthology, IEA based on HTRA2 (Hsa)
- htra2-14 (HtrA serine peptidase 2-14): implicated via orthology, IEA based on HTRA2 (Hsa)
- htra2-3 (HtrA serine peptidase 2-3): implicated via orthology, IEA based on HTRA2 (Hsa)
- htra2-4 (HtrA serine peptidase 2-4): implicated via orthology, IEA based on HTRA2 (Hsa)
- htra2-6 (HtrA serine peptidase 2-6): implicated via orthology, IEA based on HTRA2 (Hsa)
- htra2-7 (HtrA serine peptidase 2-7): implicated via orthology, IEA based on HTRA2 (Hsa)
- kif5ab (kinesin family member 5A, b): implicated via orthology, IEA based on Khc (Dme)
- kif5ba (kinesin family member 5B, a): implicated via orthology, IEA based on Khc (Dme)
- kif5c (kinesin family member 5C): implicated via orthology, IEA based on Khc (Dme)
- nos1 (nitric oxide synthase 1 (neuronal)): marker via orthology, IEA based on NOS1 (Hsa)
- rhot1a (ras homolog family member T1a): implicated via orthology, IEA based on Rhot1 (Mmu)
- rhot1b (ras homolog family member T1): implicated via orthology, IEA based on Rhot1 (Mmu)
- si:busm1-sl7.7 (si:busm1-sl7.7): implicated via orthology, IEA based on HTRA2 (Hsa)
- si:dkey-10b15.8 (si:dkey-10b15.8): implicated via orthology, IEA based on HTRA2 (Hsa)
- sod1 (superoxide dismutase 1, soluble): implicated via orthology, IEA based on SOD1 (Hsa)
- tardbpa (TAR DNA binding protein a): implicated via orthology, IEA based on TARDBP (Hsa)
- tardbpb (TAR DNA binding protein b): implicated via orthology, IEA based on TARDBP (Hsa)
- vapa (VAMP (vesicle-associated membrane protein)-associated protein A): implicated via orthology, IEA based on Vap33 (Dme)
- vapal (VAMP (vesicle-associated membrane protein)-associated protein A, like): implicated via orthology, IEA based on Vap33 (Dme)
- vapb (VAMP (vesicle-associated membrane protein)-associated protein B and C): implicated via orthology, IEA based on Vap33 (Dme)
- vps54 (VPS54 subunit of GARP complex): implicated via orthology, IEA based on scat (Dme)
- vwa1 (von Willebrand factor A domain containing 1): implicated, TAS PMID:33559681
- wrap53 (WD repeat containing, antisense to TP53): implicated via orthology, IEA based on WDR79 (Dme)

Further genes annotated to more specific terms (244):
pon1 emilin1b gsk3bb dnajb2 erbb4b wars1 zgc:56231 pcdh2a32 rnasel3 hspb8 hspb1 slc11a2 pcdh2a29 nfe2l2a dla kdr sncgb tfam tbk1 pcdh2a27 mapta ccna1 sigmar1 anxa11a c3a.2
chmp2ba ankrd1a sptlc1 sord rapgef2a slc52a3-1 hnrnpa1b igf1ra epob pcdh1a6 nr1d4b pcdh2a26 ptgdsa ddx20 kif1b tuba2 vegfaa ubqln4 raraa nars1 gsk3ba atp7b atxn2 zgc:162200 slc1a2a
vrk1 epoa tial1 slc52a3-2a itih3b.2 plekhg5a tuba8l4 ptprz1b golt1bb igf1rb pfn1 adarb1b coq7 hmgb1a ptgs2a lrp12 rcc1 ighmbp2 tuba1b prph c3a.4 asah1a gdnfb itih3b.1 msi1b
slc52a3-2b pcdh2a28 nek8 psmc5 grnb vegfab hnrnpa1a grna syt13 nfe2l2b optn mstna pcdh2a33 tuba8l5 tuba5 nrg1 sptan1 sarm1 spg11 zgc:100846 hexb trpm7 sod2 emilin1a dync1h1
jag2a gsk3ab fbxo38 ankrd1b ccs ccr2 zgc:136908 appb anxa6 vcp hspb2 fus itpr2 hnrnpaba pcdh1a4 zgc:153704 vdra ptgdsb.2 nek1 ewsr1b tia1l pcdh2a31 erbb4a anxa11b znf106a
gsto2 keap1a got1 fig4a gdnfa hdac4 bag3 adarb1a slc52a2 gemin2 sqstm1 dll4 chmp2a unc13a tuba8l3 mt-nd6 pcdh2a8 matr3l1.1 anxa4 aox6 tuba7l trpv4 eif2ak2 bcl2l1 apoea
gars1 asah1b yars1 pcdh1a3 msi2b atp7a kif5aa bptf pgfa pon2 jag2b pgfb hspb3 nr1d4a rapgef2b jag1b desma atp13a2 tia1 mthfr bicd1a ptprz1a taf15 c5ar1 mmp9
pcdh2a10 bicd2b epg5 dpp6b rnasel2 aox5 mtrex apoeb serpinf1 mmp2 ptgs2b rarab ccr11.1 cryabb keap1b gsto1 gsk3aa jag1a nr1d2b igf2r pcdh2a36 dlc rtn2b mstnb nefla
si:ch73-383l1.1 dlb chchd2 ppargc1a nefmb atxn2l c3a.1 pon3.1 stmn2b vdrb stmn2a ar cryaa desmb rtn2a uba1 hmgb1b dld msi2a cryaba lrrk2 lcn15 bicd2a pcdh2a22 setx
psmb1 appa psmc4 sncga smn1 chmp2bb tuba8l2 neflb pcdh2a34 tuba4l dpp6a slc1a2b tuba1a slc5a7a atp13a3 plekhg5b pcdh2a30 reep1 kif20a
